Compound: NSC140873
Species: Homo sapiens
Database: Probes & Drugs

Targets (6):
- CYP1A2 (cytochrome P450 family 1 subfamily A member 2): biochemical pActivity 5.5
- FBXO3 (F-box protein 3): biochemical pActivity 4.65
- FTL (ferritin light chain): biochemical pActivity 4.65
- KDM4E (lysine demethylase 4E): biochemical pActivity 4.6
- L3MBTL1 (L3MBTL histone methyl-lysine binding protein 1): biochemical pActivity 4.5
- MAPT (microtubule associated protein tau): biochemical pActivity 4.7
